Sevenless signaling pathway core components (SEVL-C)
Drosophila melanogaster, FlyBase signaling pathways

Identifier: FBgg0000935
Parent terms: subgroup of Sevenless signaling pathway (SEVL)

Members (17):
- aop (anterior open)
- boss (bride of sevenless)
- cnk (connector enhancer of ksr)
- csw (corkscrew)
- dos (daughter of sevenless)
- drk (downstream of receptor kinase)
- Dsor1 (Downstream of raf1)
- ksr (kinase suppressor of ras)
- phyl (phyllopod)
- pnt (pointed)
- Raf (Raf oncogene)
- Ras85D (Ras oncogene at 85D)
- rl (rolled)
- sev (sevenless)
- sina (seven in absentia)
- Sos (Son of sevenless)
- ttk (tramtrack)
